Organism: Homo sapiens
Source: Enrichr library BioPlex 2017
Set type: proteins that physically interact with the named protein or belong to its complex
Resource: http://bioplex.hms.harvard.edu/

Genes (16):
CTH, ETFRF1, MGME1, MRPL10, MRPL37, MRPL39, MRPL4, MRPL40, MRPL41, MRPL42, MRPL47, MRPL48, MRPL50, MRPL55, MRPS30, NDUFAB1

Set: MRPL46
